GO term: ciliary pocket membrane
Species: Mus musculus
Database: Gene Ontology annotations
Description: That part of the plasma membrane found in the ciliary pocket (also called flagellar pocket).
Identifier: GO:0020018
Synonyms: cilial pocket membrane; cilium pocket membrane; flagellar pocket membrane
Parent terms: is a ciliary membrane; part of ciliary pocket
Aspect: cellular component
Evidence codes: IEA electronic annotation; ISO sequence orthology; ISS sequence or structural similarity

Genes annotated directly (3):
- Ehd1 (EH-domain containing 1): located in, ISS; IEA; ISO
- Ehd3 (EH-domain containing 3): located in, ISS; IEA; ISO
- Snap29 (synaptosomal-associated protein 29): located in, ISS; IEA; ISO
